GO term: negative regulation of synaptic transmission
Species: Mus musculus
Database: Gene Ontology annotations
Description: Any process that stops, prevents, or reduces the frequency, rate or extent of synaptic transmission, the process of communication from a neuron to a target (neuron, muscle, or secretory cell) across a synapse.
Identifier: GO:0050805
Synonyms: down regulation of synaptic transmission; down-regulation of synaptic transmission; downregulation of synaptic transmission
Parent terms: is a negative regulation of cell communication; is a negative regulation of signaling; is a modulation of chemical synaptic transmission
Regulates: negatively regulates chemical synaptic transmission
Child terms with annotated genes: negative regulation of synaptic transmission, cholinergic (4); negative regulation of synaptic transmission, dopaminergic (4); negative regulation of synaptic transmission, GABAergic (12); negative regulation of synaptic transmission, glutamatergic (13); long-term synaptic depression (22)
Aspect: biological process
Evidence codes: IEA electronic annotation; IMP mutant phenotype; ISO sequence orthology; ISS sequence or structural similarity

Genes annotated directly (5):
- Adipoq (adiponectin, C1Q and collagen domain containing): involved in, ISS; IEA; ISO
- Il1b (interleukin 1 beta): involved in, IMP (occurs in entorhinal cortex) PMID:20739563
- Pcdh17 (protocadherin 17): acts upstream of or within, IMP PMID:23684785
- Tnr (tenascin R): acts upstream of or within, IMP PMID:15033179
- Tprg1l (transformation related protein 63 regulated 1 like): acts upstream of or within, IMP PMID:33431696

Genes annotated directly: involved in, ISO; IEA (5):
- Gnai2 (G protein subunit alpha i2)
- Drd2 (dopamine receptor D2)
- Adnp (activity-dependent neuroprotective protein)
- Gabbr1 (gamma-aminobutyric acid type B receptor subunit 1)
- Bche (butyrylcholinesterase)

Genes annotated directly: involved in, ISO (4):
Drd1, Drd4, Gnai1, Rapgef4

Further genes annotated to more specific terms (48):
- Abhd6 (abhydrolase domain containing 6)
- Adora1 (adenosine A1 receptor)
- Arf1 (ARF GTPase 1)
- Atad1 (ATPase family, AAA domain containing 1)
- Bdnf (brain derived neurotrophic factor)
- Cd38 (CD38 antigen)
- Cnr2 (cannabinoid receptor 2)
- Cntnap2 (contactin associated protein-like 2)
- Colq (collagen like tail subunit of asymmetric acetylcholinesterase)
- Dag1 (dystroglycan 1)
- Drd3 (dopamine receptor D3)
- Drd5 (dopamine receptor D5)
- Gabrb3 (GABRB3, gamma-aminobutyric acid type A receptor subunit beta 3)
- Gria1 (glutamate receptor, ionotropic, AMPA1 (alpha 1))
- Grid2ip (glutamate receptor, ionotropic, delta 2 (Grid2) interacting protein 1)
- Grik1 (glutamate receptor, ionotropic, kainate 1)
- Grik2 (glutamate receptor, ionotropic, kainate 2 (beta 2))
- Grik3 (glutamate receptor, ionotropic, kainate 3)
- Grm2 (glutamate receptor, metabotropic 2)
- Hspg2 (perlecan (heparan sulfate proteoglycan 2))
- Htr1b (5-hydroxytryptamine (serotonin) receptor 1B)
- Htr2a (5-hydroxytryptamine (serotonin) receptor 2A)
- Htr6 (5-hydroxytryptamine (serotonin) receptor 6)
- Kcnq4 (potassium voltage-gated channel, subfamily Q, member 4)
- Mdga1 (MAM domain containing glycosylphosphatidylinositol anchor 1)
- Mdga2 (MAM domain containing glycosylphosphatidylinositol anchor 2)
- Mgll (monoglyceride lipase)
- Myo5a (myosin VA)
- Npy5r (neuropeptide Y receptor Y5)
- Pick1 (protein interacting with C kinase 1)
- Pla2g6 (phospholipase A2, group VI)
- Plk2 (polo like kinase 2)
- Pmch (pro-melanin-concentrating hormone)
- Prkn (parkin RBR E3 ubiquitin protein ligase)
- Prrt1 (proline-rich transmembrane protein 1)
- Pten (phosphatase and tensin homolog)
- Ptgs2 (prostaglandin-endoperoxide synthase 2)
- Ptk2b (PTK2 protein tyrosine kinase 2 beta)
- Shank2 (SH3 and multiple ankyrin repeat domains 2)
- Shank3 (SH3 and multiple ankyrin repeat domains 3)
- Slc24a1 (solute carrier family 24 (sodium/potassium/calcium exchanger), member 1)
- Slc24a2 (solute carrier family 24 (sodium/potassium/calcium exchanger), member 2)
- Slc6a1 (solute carrier family 6 (neurotransmitter transporter, GABA), member 1)
- Slc6a4 (solute carrier family 6 (neurotransmitter transporter, serotonin), member 4)
- Sorcs2 (sortilin-related VPS10 domain containing receptor 2)
- Srf (serum response factor)
- Stxbp1 (syntaxin binding protein 1)
- Vps13a (vacuolar protein sorting 13A)
